hair follicle placode formation (GO:0060789)
Mus musculus, miEAA, GO Annotations indirect mature

microRNAs (11):
mmu-miR-203-5p, mmu-miR-680, mmu-miR-34b-5p, mmu-miR-9-5p, mmu-miR-340-5p, mmu-miR-185-5p, mmu-miR-434-3p, mmu-miR-690, mmu-miR-200a-3p, mmu-miR-324-3p, mmu-miR-15a-5p
